# Mouse Motor Cortex-cluster-Aqp4+ Slc7a10+ Astrocyte

Organism: Mus musculus
Source: Enrichr library Azimuth 2023
Set type: marker genes of a cell type
Resource: https://azimuth.hubmapconsortium.org/

Genes (9):
Apoe, Aqp4, Cadm2, Gpc5, Luzp2, Rora, Slc1a2, Slc1a3, Slc7a10
